Toll signaling pathway (GO:0008063)
Drosophila melanogaster, FlyEnrichr library GO Biological Process GeneRIF Predicted zscore

Set type: genes predicted for the term from their co-expression with genes already linked to it

Genes (97):
AGO2, Akt, alpha-Spec, Als2, Apc, Atg2, Best1, blanks, C3G, Chc, cher, cindr, cora, CrebB, crq, Csk, CtsL1, Dark, dos, Dp1, egl, egr, ena, EndoGI, ens,
fray, Gale, gammaCOP, Graf, Gyc76C, Hipk, Hnf4, Itpr, Jra, kay, Kdm2, Khc, kibra, kst, kuz, l(2)gd1, LKRSDH, loco, Map205, MAPk-Ak2, Moe, mop, MTF-1, Myo31DF, Nedd4,
Opa1, Pak3, PAPLA1, par-1, Pat1, Patronin, pes, PGRP-LF, Pi3K92E, pigs, pnr, pnt, poe, Prosap, Ptp4E, puc, Pvr, raw, Rel, RhoGAP18B, RhoGEF2, Rip11, Rok, RtGEF, Sara,
scf, shn, sktl, spg, spz, SREBP, stac, Stat92E, step, Strica, Su(dx), subdued, Swip-1, Tbce, Tep4, trr, ush, Vps13, Xbp1, Xrp1, yata, zfh1
